Organism: Bos taurus
Source: Gene Ontology annotations
Aspect: biological process
Evidence codes: IEA electronic annotation

Genes annotated directly (1):
- YJU2 (YJU2 splicing factor homolog): involved in, IEA

GO term: generation of catalytic spliceosome for first transesterification step
Formation of a catalytic spliceosome complex ready to perform the first splicing reaction. This occurs by an ATP-dependent conformational change of the pre-catalytic spliceosome.
Identifier: GO:0000349
Synonyms: formation of catalytic spliceosome for first transesterification step
Parent terms: is a protein-RNA complex assembly; part of spliceosomal conformational changes to generate catalytic conformation
